Organism: Mus musculus
Source: singleCellBase
Tissue: Embryos

Markers, PMID 31118233 (3):
Vwf Ppbp Pf4

Markers, PMID 31118233 (3):
Pf4, Ppbp, Vwf

Cell type: Megakaryocytes, Embryos
Papers: The molecular anatomy of mammalian upper lip and primary palate fusion at single cell resolution
